Organism: Homo sapiens
Source: Enrichr library DisGeNET
Set type: genes associated with a disease
Resource: https://www.disgenet.org

Genes (87):
ABCC2, AFP, APAF1, BMP1, BMP4, BRCA1, CBS, CCL2, CELSR1, CFL1, CHKA, CYP26A1, DACT1, DHFR, FGFR2, FKBP8, FOLH1, FOLR1, FOLR2, FOS, FOSB, FOXN1, FUZ, GPC5, GRHL2,
GRHL3, HK1, HOXD13, IL10, IL13, IL18, ISYNA1, ITPK1, JARID2, JUN, JUNB, JUND, LEPR, LMNB1, LMX1B, LOC102724560, LRP6, MTHFR, MTR, MTRR, NAT1, NF1, NKX2-8, NNMT, NOS3,
PARD3, PAX1, PAX3, PCMT1, PCYT1A, PDGFRA, PGPEP1, PHGDH, PON1, PORCN, PRCP, PRKCA, PRKCB, PTCH1, PTCH2, RBM8A, RFC1, RN7SL263P, RNF2, SCRIB, SLC19A1, SLC25A1, SLC25A19, SLC2A1, SLC39A4,
SLC5A11, SUFU, SUZ12, TGIF1, TRIM36, TXN2, TYMS, UCP2, VANGL1, VANGL2, ZIC1, ZIC2

Gene set: Spina Bifida
